# preeclampsia

Organism: Homo sapiens
Source: Harmonizome dataset GAD Gene-Disease Associations
Set type: disease
Association: gene-disease associations curated from genetic association studies
Measurement: genetic association by data aggregation from genome-wide association and other genetic association studies

A hypertension occurring during pregnancy characterized by large amounts of protein in the urine (proteinuria) and edema, usually by the last trimester of pregnancy. (Human Disease Ontology, DOID_10591)

Genes (44):
- ADRB3 (adrenoceptor beta 3)
- AGT (angiotensinogen)
- AGTR1 (angiotensin II receptor type 1)
- AGTR2 (angiotensin II receptor type 2)
- APOE (apolipoprotein E)
- CPB2 (carboxypeptidase B2)
- CTLA4 (cytotoxic T-lymphocyte associated protein 4)
- CYP1A1 (cytochrome P450 family 1 subfamily A member 1)
- CYP2D6 (cytochrome P450 family 2 subfamily D member 6 (gene/pseudogene))
- CYP2E1 (cytochrome P450 family 2 subfamily E member 1)
- DDAH1 (dimethylarginine dimethylaminohydrolase 1)
- ENPP1 (ectonucleotide pyrophosphatase/phosphodiesterase 1)
- EPHX1 (epoxide hydrolase 1)
- ESR1 (estrogen receptor 1)
- ESR2 (estrogen receptor 2)
- F2 (coagulation factor II, thrombin)
- F5 (coagulation factor V)
- FAS (Fas cell surface death receptor)
- FASLG (Fas ligand)
- GSTM1 (glutathione S-transferase mu 1)
- GSTP1 (glutathione S-transferase pi 1)
- GSTT1 (glutathione S-transferase theta 1)
- HLA-A (major histocompatibility complex, class I, A)
- HLA-DQA1 (major histocompatibility complex, class II, DQ alpha 1)
- HLA-DQB1 (major histocompatibility complex, class II, DQ beta 1)
- HLA-DRB1 (major histocompatibility complex, class II, DR beta 1)
- HLA-G (major histocompatibility complex, class I, G)
- HSPA1A (heat shock protein family A (Hsp70) member 1A)
- HSPA1B (heat shock protein family A (Hsp70) member 1B)
- HSPA1L (heat shock protein family A (Hsp70) member 1 like)
- IL1RN (interleukin 1 receptor antagonist)
- INHA (inhibin subunit alpha)
- ITGB3 (integrin subunit beta 3)
- LEP (leptin)
- LEPR (leptin receptor)
- MTHFR (methylenetetrahydrofolate reductase)
- NAT2 (N-acetyltransferase 2)
- NOS3 (nitric oxide synthase 3)
- NR3C2 (nuclear receptor subfamily 3 group C member 2)
- REN (renin)
- SERPINE1 (serpin family E member 1)
- TAP1 (transporter 1, ATP binding cassette subfamily B member)
- TAP2 (transporter 2, ATP binding cassette subfamily B member)
- VEGFA (vascular endothelial growth factor A)
